Organism: Canis lupus familiaris
Source: miRDB v6.0
Method: targets predicted by MirTarget, scored from 50 to 100; a score above 80 is most likely real

Predicted targets, score 80 to 90 (1):
FES

microRNA: cfa-miR-718
